Disease: French Canadian Leigh disease
Species: Rattus norvegicus
Database: Alliance of Genome Resources disease annotations
Description: A cytochrome-c oxidase deficiency disease characterized by metabolic and/or neurological crises, chronic hyperlactataemia, hypotonia, ataxia, mild facial dysmorphism, delayed development and development of lesions in the brainstem and basal ganglia that has material basis in homozygous or compound heterozygous mutations in LRPPRC on 2p21.
Identifier: DOID:0111180
Synonyms: CONGENITAL LACTIC ACIDOSIS, SAGUENAY-LAC-SAINT-JEAN TYPE; Cox deficiency, French Canadian type; COX deficiency, Saguenay Lac Saint Jean type; cytochrome c oxidase deficiency, French Canadian type; Leigh syndrome, French Canadian type; Leigh syndrome, Saguenay Lac Saint Jean type
Parent terms: is a Leigh disease
Evidence codes: IEA electronic annotation

Associated genes (1):
- Lrpprc (leucine-rich pentatricopeptide repeat containing): implicated via orthology, IEA based on LRPPRC (Hsa), Lrpprc2 (Dme), lrpprc (Dre)
